Cell type: EMRA CD8+ T cell, Blood
Species: Homo sapiens
Database: CellMarker 2.0
Papers: T cell characteristics associated with toxicity to immune checkpoint blockade in patients with melanoma. Nature medicine 2022 (PMID 35027754)
Tissue: Blood
Condition: normal

Marker genes (3):
- CD3: experiment (PMID 35027754)
- CD45RA: experiment (PMID 35027754)
- CD8A (CD8 subunit alpha): experiment (PMID 35027754)
